Gene set: Choroid Plexus Cells
Species: Homo sapiens
Database: Enrichr library PanglaoDB Augmented 2021
Set type: marker genes of a cell type
Resource: https://panglaodb.se/

Genes (117):
FGFR3, CHMP1A, GPX3, SLC26A11, GPRC5B, ARHGEF10L, ADCY5, TRIL, SOD3, SOX9, MAP6, CMTM4, ARHGEF17, SLC44A3, SLC4A5, CEP170B, CPE, CHRD, SHROOM2, TRIM2, TMEM47, EPB41L1, MPDZ, CLIC6, SHROOM3,
PRLR, AMOTL2, PTPRF, FRZB, DDAH1, NCKAP1, SERPINA3, TOX3, PTPRU, RARRES2, KL, SMARCA1, WFS1, SLC4A2, VWA1, TMEM98, MAGI1, CGNL1, SCARB2, SLC29A4, PRICKLE2, SLC2A12, APOE, AGT, ATP1B1,
SLC31A1, CLDN1, MMP15, EFNB3, UNC13B, DNALI1, EPB41L4B, BACE1, ATP9A, SHANK2, NOTCH3, BCAM, KIAA1217, LGR4, ADGRL2, PTPN21, SLC13A4, ID4, ADCY6, SLC23A2, NEO1, IGFBP5, FLRT3, CTNND1, PHYHIPL,
KIF12, PARD3B, CDC42EP4, EGFR, WFIKKN2, PCDHB4, MYH14, HTR2C, AQP1, EFS, GYG2, PDZRN3, SDC2, SLC16A2, SYT7, PLEKHA6, C2orf72, SMIM10L2B, GPC6, DIP2C, SLC4A10, LAMB2, BCAR1, FNDC4, DAB2IP,
DDR1, TMEM178A, TTR, FARP1, CLDN2, CADPS2, PLXNB1, TEAD1, RNF128, TJP1, PLPP3, AGAP1, OBSL1, SHC2, CDC42BPB, COBL, SOSTDC1
